# chronic recurrent multifocal osteomyelitis

Organism: Saccharomyces cerevisiae S288C
Source: Alliance of Genome Resources disease annotations
Evidence codes: IEA electronic annotation

An osteomyelitis characterized by multiple foci of painful swelling of bones, mainly in the metaphyses of the long bones, in addition to the pelvis, the shoulder girdle and the spine.

Associated genes (1):
- RGD2 (GTPase-activating protein RGD2): implicated via orthology, IEA based on Pstpip2 (Mmu)

Further genes annotated to more specific terms (1):
- PAH1 (phosphatidate phosphatase PAH1)

Identifier: DOID:0060645
Synonyms: chronic multifocal osteomyelitis; chronic osteomyelitis; CMO; CRMO
Parent terms: is a spinal disease; is a osteomyelitis
Child terms with annotated genes: Majeed syndrome (1)
